Organism: Xenopus laevis
Source: Alliance of Genome Resources disease annotations
Evidence codes: IEA electronic annotation

Associated genes (4):
- gucy2c.L (guanylate cyclase 2C L homeolog): implicated via orthology, IEA based on GUCY2C (Hsa)
- gucy2c.S (guanylate cyclase 2C S homeolog): implicated via orthology, IEA based on GUCY2C (Hsa)
- slc6a14.2.L (solute carrier family 6 member 14, gene 2 L homeolog): implicated via orthology, IEA based on SLC6A14 (Hsa)
- slc6a14.L (solute carrier family 6 member 14, gene 1 L homeolog): implicated via orthology, IEA based on SLC6A14 (Hsa)

Further genes annotated to more specific terms (15):
- myh11.S (myosin heavy chain 11 S homeolog)
- myh11.L (myosin heavy chain 11 L homeolog)
- myl9.L (myosin light chain 9 L homeolog)
- flna.L (filamin A L homeolog)
- rrm2b.S (ribonucleotide reductase M2 B (TP53 inducible) S homeolog)
- myl9.S (myosin light chain 9 S homeolog)
- erbb3.S (erb-b2 receptor tyrosine kinase 3 S homeolog)
- mylk.L (myosin light chain kinase L homeolog)
- erbb3.L (erb-b2 receptor tyrosine kinase 3 L homeolog)
- lmod1.S (leiomodin 1 S homeolog)
- mylk.S (myosin light chain kinase S homeolog)
- lmod1.L (leiomodin 1 L homeolog)
- sgo1.L (shugoshin 1 L homeolog)
- flna.S (filamin A S homeolog)
- mylkl.L (myosin light chain kinase like L homeolog)

Disease: ileus
A condition caused by the lack of intestinal PERISTALSIS or INTESTINAL MOTILITY without any mechanical obstruction. This interference of the flow of INTESTINAL CONTENTS often leads to INTESTINAL OBSTRUCTION. Ileus may be classified into postoperative, inflammatory, metabolic, neurogenic, and drug-induced.
Identifier: DOID:8440
Synonyms: ileus of intestine
Parent terms: is a intestinal obstruction
Child terms with annotated genes: intestinal pseudo-obstruction (15)
